Set: class
Species: Homo sapiens
Database: Harmonizome dataset GeneRIF Biological Term Annotations
Set type: biological term
Association: gene-biological term associations from literature-supported statements describing functions of genes
Measurement: association by literature curation

Genes (629):
A2ML1, ABCB9, ABCF1, ABCG2, ACP1, ACTN3, ADA, ADAM10, ADAM17, ADCYAP1R1, ADH1C, ADH4, ADH5, ADH7, ADIPOR1, AGTR1, AICDA, AIRE, AKAP12, AKT1, ALDH1A1, ALKBH1, ALKBH5, ALOX5, ANGPTL3,
ANKRA2, ANXA2, AP1M1, AP2A1, APEX1, APLP2, APOA1, APOA2, APP, AQP4, AR, ARF4, ARF5, ARF6, ARRB2, ATF1, ATG14, ATM, ATOX1, ATP7B, AURKB, B2M, BAG6, BCAP31, BCL11B,
BCL6, BDKRB1, BDNF, BECN1, BECN2, BGN, BHLHE40, BIRC7, BRAF, BRCA1, BRCA2, BRD2, BRD4, C2, C8G, C9, CALR, CANX, CARM1, CASP8, CBS, CCL2, CCL3L1, CCNB1IP1, CCR5,
CCZ1, CD160, CD19, CD1D, CD244, CD34, CD36, CD37, CD38, CD4, CD40, CD40LG, CD44, CD55, CD63, CD74, CD79A, CD79B, CD80, CD86, CD8A, CD93, CD99, CDC37, CDC42BPA,
CDH1, CEACAM1, CEACAM5, CEBPA, CETP, CFL1, CFTR, CIITA, CLCN5, CMA1, COL15A1, CREB1, CREBBP, CRHR1, CRTAM, CSF1R, CSF2, CST3, CTAG1B, CTCFL, CTLA4, CTSL, CTSS, CX3CL1, CX3CR1,
CXCL10, CXCL12, CXCL16, CXCL8, CXCR3, CXCR4, CYP19A1, CYP2C8, CYP4F2, DAOA, DAOA-AS1, DAPP1, DCLRE1C, DEDD, DERL1, DICER1, DMD, DMPK, DNAJB6, DNMT1, DRD4, DSG1, DSTN, DUSP1, DUSP3,
DUSP6, EDA2R, EFNB1, EGF, EGFR, EHD1, EHD2, EHD3, EHD4, EID2B, EIF4A3, ELK1, EPCAM, EPHA2, EPM2A, ERAP1, ERAP2, ERBB2, ERBB3, ERCC1, ESR1, EZH2, F2R, F2RL3, F7,
FAAH, FABP7, FADD, FAS, FCGR2A, FCGR2B, FCGRT, FCRL6, FDPS, FGFR1, FLT3, FMR1, FOXO1, FOXO3, FOXP3, FTO, FXN, G6PC2, G6PD, GABRA2, GBF1, GET3, GFM1, GHSR, GNA11,
GNA15, GNAQ, GNRH1, GOPC, GSTA1, GSTA4, GSTM2, GSTO1, GSTP1, GSTT1, HCK, HDAC1, HDAC10, HDAC2, HDAC3, HDAC4, HDAC5, HDAC7, HDAC8, HDAC9, HFE, HIC1, HIF1A, HLA-A, HLA-B,
HLA-C, HLA-DMA, HLA-DMB, HLA-DOA, HLA-DOB, HLA-DPB1, HLA-DQA1, HLA-DQA2, HLA-DQB1, HLA-DQB2, HLA-DRA, HLA-DRB1, HLA-DRB3, HLA-DRB5, HLA-E, HLA-F, HLA-G, HMGB1, HNF1A, HOXC4, HOXD13, HPGD, HSP90AA1, HSP90AB1, HSP90B1,
HSPA5, HSPD1, ICAM1, IDE, IDH1, IDH2, IDO1, IFI30, IFNA1, IFNB1, IFNG, IFNG-AS1, IFNGR1, IFNL3, IFNLR1, IGF1, IGF1R, IGF2, IGH, IL10, IL12RB2, IL15RA, IL1B, IL21, IL24,
IL27, IL2RA, IL2RB, IL2RG, IL3, IL4, IL5, IL6, ING4, INS, IRF5, IRF8, IRS1, ITGAL, ITGAV, ITGB2, ITGB3, ITPR3, JAK2, JAK3, JMY, KCNH2, KCNIP2, KCNIP3, KCNIP4,
KCNN4, KDM5B, KDM5D, KIR2DL1, KIR2DL2, KIR2DS1, KIR2DS2, KIR3DL1, KIR3DL2, KIR3DS1, KISS1R, KL, KLF4, KLK3, KLRA1P, KLRK1, KRAS, LAG3, LAMP2, LCAT, LCOR, LDLR, LEF1, LEP, LGSN,
LIG4, LILRA3, LILRB1, LILRB2, LINC00299, LMAN1, LNPEP, LRP1, LRRK2, LTA, LTB4R, MAGEA1, MAGEA4, MAGEC2, MAN2A1, MAN2B1, MAN2B2, MAOA, MAP2K6, MAPK1, MAPK14, MAPK3, MAPK6, MAPK7, MAPT,
MARCO, MARK2, MARK3, MARS2, MCL1, MCOLN2, MEF2A, MET, MICA, MICB, MIF, MIR133A1, MIR21, MIR34A, MIR34B, MIR34C, MIR506, MIR9-1, MITF, MLH1, MMP10, MMP2, MMP9, MR1, MSH2,
MSH5, MSH6, MSR1, MST1R, MT-ND1, MTM1, MTMR2, MTMR3, MTOR, MUC16, MYC, MYCN, MYLIP, MYO1G, MYO3A, NAMPT, NANOG, NCAM1, NCF4, NCK1, NCOA1, NCOA7, NCR2, NES, NEUROG3,
NF1, NFATC3, NFKB1, NFYA, NGF, NGFR, NHEJ1, NIPBL, NKX2-1, NLRC5, NLRP12, NOD2, NOTCH1, NPPB, NR5A2, NRP1, NRP2, NSD2, NTRK2, NUP98, ORM1, OSCAR, PAK2, PBRM1, PCA3,
PCSK1, PCSK7, PDGFRB, PDIA2, PDIA3, PECAM1, PER2, PEX19, PEX26, PEX3, PFDN6, PGLYRP3, PGLYRP4, PHF3, PIAS1, PIGB, PIGN, PIK3C2A, PIK3C2B, PIK3C2G, PIK3C3, PIK3CA, PIK3CB, PIK3CD, PIK3CG,
PIK3R1, PITX2, PKN1, PKN2, PLAC1, PLAU, PMAIP1, PMEL, PML, PMS2, POLD1, POLE, POLG, POLH, POU2F1, PPARA, PPARG, PPM1D, PPME1, PPP1CA, PPP2R2A, PRDM1, PRG2, PRKAB1, PRKCB,
PRKCD, PRLR, PROM1, PSMB10, PSMB11, PSMB8, PSMB9, PSMC5, PSME1, PSME2, PSORS1C1, PSRC1, PTGES, PTGIS, PTH1R, PTH2R, PTP4A3, PTPN13, PTPRC, PTPRN, PUS1, RAB14, RASGRP4, RASSF1, RET,
RFX1, RFX5, RFXANK, RFXAP, RHO, RHOB, RIGI, ROPN1, RORA, RORC, RPS6KB1, RRAS, RXFP1, RYR2, S100B, SATB1, SBF2, SCARB1, SCARB2, SCGB2A1, SCGB2A2, SCN5A, SELENOS, SELPLG, SEMA3A,
SEMA3C, SEMA3G, SEMA4D, SETP14, SH3BGRL, SHOX, SIK2, SIK3, SIRT1, SIRT2, SIRT5, SLAMF1, SLAMF6, SLAMF7, SLC2A7, SLC30A5, SLC30A8, SLC40A1, SLC5A2, SLC6A3, SLCO1B1, SMAD4, SMARCA5, SNAI1, SOCS4,
SPANXC, SPI1, SPN, SPPL3, SRA1, SRC, SREBF1, STAT3, STK11, SUPT6H, SYVN1, TAP1, TAP2, TAPBP, TAPBPL, TAS1R2, TAS1R3, TAS2R1, TERT, TGFB1, THAP7, TICAM1, TIGIT, TLR2, TLR4,
TLR5, TLR7, TLR8, TLR9, TMPRSS2, TNF, TNFRSF12A, TNFRSF13B, TNFRSF8, TNFSF12, TNFSF13, TNFSF13B, TNFSF4, TOP2A, TP53, TP63, TPP2, TRA, TRB, TRD, TREM2, TRG, TRIM27, TSHR, TSLP,
TUBB, TUBB2A, TUBB2B, TUBB3, TUBB4B, TYK2, U2AF2, UBE2J1, UBE2K, UBE3A, UCN, UIMC1, ULBP2, UNG, UVRAG, VCP, VDR, VIPR1, VPS33B, WT1, XAGE1B, XBP1, XPO1, XRCC4, ZBTB14,
ZEB1, ZFP36, ZNF397, ZXDC
